Organism: Homo sapiens
Source: Probes & Drugs

Targets (5):
- HTR1A (5-hydroxytryptamine receptor 1A): biochemical pActivity 8.52; cellular pActivity 9.16
- ADRA1B (adrenoceptor alpha 1B): biochemical pActivity 8.38
- ADRA1A (adrenoceptor alpha 1A): biochemical pActivity 8.79
- ADRA1D (adrenoceptor alpha 1D): biochemical pActivity 7.9
- DRD2 (dopamine receptor D2): biochemical pActivity 6.35

Compound: PD133466
